microRNA set: voltage-gated potassium channel activity involved in SA node cell action potential depolarization (GO:0086041)
Species: Rattus norvegicus
Database: miEAA, GO Annotations indirect mature

microRNAs (1):
- rno-miR-1-3p
